Organism: Saccharomyces cerevisiae S288C
Source: Saccharomyces Genome Database phenotype annotations

Genes whose perturbation gives this phenotype (78):
- ALD4 (aldehyde dehydrogenase (NADP(+)) ALD4): null, homozygous diploid PMID:20675578
- PDE2 (3',5'-cyclic-nucleotide phosphodiesterase PDE2): null, homozygous diploid PMID:20675578
- SDH8 (Sdh8p): null, homozygous diploid PMID:20675578
- REI1 (Rei1p): null, homozygous diploid PMID:20675578
- OPI11 (Dubious open reading frame; unlikely to encode a functional protein, based on available experimental and comparative sequence data; largely overlaps verified gene RPL43A/YPR043W; deletion confers sensitivity to GSAO): null, homozygous diploid PMID:20675578
- SNF4 (AMP-activated serine/threonine-protein kinase regulatory subunit SNF4): null, homozygous diploid PMID:20675578
- EDE1 (Ede1p): null, homozygous diploid PMID:20675578
- YAR1 (Yar1p): null, homozygous diploid PMID:20675578
- IES2 (Ies2p): null, homozygous diploid PMID:20675578
- MGA2 (Mga2p): null, homozygous diploid PMID:20675578
- RPS28B (40S ribosomal protein eS28 RPS28B): null, homozygous diploid PMID:20675578
- EOS1 (Eos1p): null, homozygous diploid PMID:20675578
- MET17 (bifunctional cysteine synthase/O-acetylhomoserine aminocarboxypropyltransferase MET17): null, classical genetics PMID:20675578
- MUS81 (Mus81p): null, homozygous diploid PMID:20675578
- RTT109 (H3 histone acetyltransferase RTT109): null, homozygous diploid PMID:20675578
- NUP133 (Nup133p): null, homozygous diploid PMID:20675578
- VAM6 (Vam6p): null, homozygous diploid PMID:20675578
- SIN3 (transcriptional regulator SIN3): null, homozygous diploid PMID:20675578
- SLX5 (SUMO-targeted ubiquitin ligase complex subunit SLX5): null, homozygous diploid PMID:20675578
- VMA21 (Vma21p): null, homozygous diploid PMID:20675578
- MAM33 (Mam33p): null, homozygous diploid PMID:20675578
- RPS10A (40S ribosomal protein eS10 RPS10A): null, homozygous diploid PMID:20675578
- FIS1 (Fis1p): null, homozygous diploid PMID:20675578
- RPN4 (stress-regulated transcription factor RPN4): null, homozygous diploid PMID:20675578
- DID2 (Did2p): null, homozygous diploid PMID:20675578
- TCO89 (Tco89p): null, homozygous diploid PMID:20675578
- UBX2 (Ubx2p): null, homozygous diploid PMID:20675578
- HMO1 (Hmo1p): null, homozygous diploid PMID:20675578
- TUM1 (thiosulfate sulfurtransferase): null, homozygous diploid PMID:20675578
- DOT1 (histone methyltransferase DOT1): null, homozygous diploid PMID:20675578
- VPS1 (dynamin-like GTPase VPS1): null, homozygous diploid PMID:20675578
- VTS1 (Vts1p): null, homozygous diploid PMID:20675578
- NOP12 (rRNA-processing protein NOP12): null, homozygous diploid PMID:20675578
- BUD21 (Bud21p): null, homozygous diploid PMID:20675578
- RPL20B (60S ribosomal protein eL20 RPL20B): null, homozygous diploid PMID:20675578
- RRT2 (diphthamide synthase): null, homozygous diploid PMID:20675578
- SLA1 (cytoskeletal protein-binding protein SLA1): null, homozygous diploid PMID:20675578
- BEM4 (Bem4p): null, homozygous diploid PMID:20675578
- DOA1 (Doa1p): null, homozygous diploid PMID:20675578
- RPL16B (60S ribosomal protein uL13 RPL16B): null, homozygous diploid PMID:20675578
- TRP5 (tryptophan synthase TRP5): null, homozygous diploid PMID:20675578
- YHL005C (uncharacterized protein): null, homozygous diploid PMID:20675578
- ZNG1 (GTP-dependent zinc transferase): null, homozygous diploid PMID:20675578
- YDL062W: null, homozygous diploid PMID:20675578
- SLM6 (Slm6p): null, homozygous diploid PMID:20675578
- MET6 (5-methyltetrahydropteroyltriglutamate-homocysteine S-methyltransferase): null, homozygous diploid PMID:20675578
- RVS161 (amphiphysin-like protein RVS161): null, homozygous diploid PMID:20675578
- BRE1 (E3 ubiquitin-protein ligase BRE1): null, homozygous diploid PMID:20675578
- DUG2 (glutamine amidotransferase subunit DUG2): null, homozygous diploid PMID:20675578
- ERV14 (cornichon family protein): null, homozygous diploid PMID:20675578
- ECM25 (Ecm25p): null, homozygous diploid PMID:20675578
- RTN1 (Rtn1p): null, homozygous diploid PMID:20675578
- MRT4 (ribosome assembly factor MRT4): null, homozygous diploid PMID:20675578
- NCL1 (tRNA (cytosine-C5-)-methyltransferase): null, homozygous diploid PMID:20675578
- YMR031W-A: null, homozygous diploid PMID:20675578
- HOM6 (homoserine dehydrogenase): null, homozygous diploid PMID:20675578
- NPR3 (Npr3p): null, homozygous diploid PMID:20675578
- VPS24 (ESCRT-III subunit protein VPS24): null, homozygous diploid PMID:20675578
- ELP3 (Elongator subunit ELP3): null, homozygous diploid PMID:20675578
- SLM3 (tRNA-5-taurinomethyluridine 2-sulfurtransferase): null, homozygous diploid PMID:20675578
- SOH1 (mediator complex subunit SOH1): null, homozygous diploid PMID:20675578
- PKR1 (Pkr1p): null, homozygous diploid PMID:20675578
- LDB19 (Ldb19p): null, homozygous diploid PMID:20675578
- NPR2 (nitrogen permease regulating protein NPR2): null, homozygous diploid PMID:20675578
- HOS2 (histone deacetylase HOS2): null, homozygous diploid PMID:20675578
- YOR309C: null, homozygous diploid PMID:20675578
- HDA3 (Hda3p): null, homozygous diploid PMID:20675578
- MUP1 (Mup1p): null, homozygous diploid PMID:20675578
- FYV4 (mitochondrial 37S ribosomal protein mS41 FYV4): null, homozygous diploid PMID:20675578
- LOS1 (Ran GTPase-binding protein LOS1): null, homozygous diploid PMID:20675578
- MOG1 (Ran GTPase-binding protein MOG1): null, homozygous diploid PMID:20675578
- YEL1 (Arf family guanine nucleotide exchange factor YEL1): null, homozygous diploid PMID:20675578
- CEM1 (fatty acid synthase CEM1): null, homozygous diploid PMID:20675578
- DUG3 (glutamine amidotransferase subunit DUG3): null, homozygous diploid PMID:20675578
- MIG1 (transcription factor MIG1): null, homozygous diploid PMID:20675578
- SNF1 (AMP-activated serine/threonine-protein kinase catalytic subunit SNF1): null, homozygous diploid PMID:20675578
- OPI8 (Dubious open reading frame; unlikely to encode a functional protein, based on available experimental and comparative sequence data; partially overlaps verified gene DID2/YKR035W-A): null, homozygous diploid PMID:20675578
- RPS21A (40S ribosomal protein eS21 RPS21A): null, homozygous diploid PMID:20675578

Phenotype: chemical compound accumulation: increased (potassium tellurite | tellurium atom)
Parent terms: is a chemical compound accumulation: increased
